Organism: Homo sapiens
Source: Harmonizome dataset GO Molecular Function Annotations 2015
Set type: molecular function

Genes (73):
RUVBL2 TBXT CDX2 NANOG NFKB1 CDX1 SOX9 MBD2 MBD3 SMARCE1 GATA1 RBBP4 ARID3B REL TFAP2B GATA5 TFAP2A TAL1 ZBTB16 HOXB5 GZF1 XBP1 FOXN4 ESRRB MYT1
MTA2 SPI1 YY1 SOX11 SMARCB1 MED12 GATA2 SIX3 SMARCC1 GATA3 CHD4 HDAC2 ATF2 SOX10 MSC H2AZ1 RELA ARX MEOX2 PAX4 BACH2 TFAP2C HDAC1 BACH1 CREB1
POU4F1 TBX19 NFATC1 MIXL1 ACTB LDB1 SMARCD2 NFE2L2 MEF2C ACTL6A ISL1 LMO4 GATAD2B HNRNPC GATA4 FLI1 NR2F6 NFE2L1 NR1H4 JUN SMARCA4 RXRB SMARCC2

Set: enhancer sequence-specific dna binding
Interacting selectively and non-covalently with a specific sequence of DNA that is part of an enhancer, a transcription regulatory region that is somewhat distal from the core promoter and which enhances transcription from that promoter. (Gene Ontology, GO_0001158)
Link: http://amigo.geneontology.org/amigo/term/GO:0001158
